GO term: purine nucleoside metabolic process
Species: Caenorhabditis elegans
Database: Gene Ontology annotations
Description: The chemical reactions and pathways involving one of a family of organic molecules consisting of a purine base covalently bonded to a sugar ribose (a ribonucleoside) or deoxyribose (a deoxyribonucleoside).
Identifier: GO:0042278
Synonyms: purine nucleoside metabolism
Parent terms: is a nucleoside metabolic process; is a purine-containing compound metabolic process
Child terms with annotated genes: purine nucleoside catabolic process (6); purine nucleoside biosynthetic process (5); purine deoxyribonucleoside metabolic process (1); purine ribonucleoside metabolic process (15)
Aspect: biological process
Evidence codes: IBA biological aspect of ancestor

Genes annotated directly (1):
- B0035.3 (Macro domain-containing protein): involved in, IBA

Further genes annotated to more specific terms (18):
adah-1, adal-1, adk-1, ahcy-1, B0228.7, C01G10.9, F42F12.4, F58H1.3, gda-1, gda-2, hprt-1, K07E1.1, nhr-114, pgm-2, pnp-1, T01D1.4, Y43F8C.13, ZC373.5
